L-selenocysteine biosynthetic process
Danio rerio, Gene Ontology annotations

The chemical reactions and pathways resulting in the formation of L-selenocysteine, an essential component of glutathione peroxidase and some other proteins.

Identifier: GO:0016260
Synonyms: selenocysteine anabolism; selenocysteine biosynthesis; selenocysteine formation; selenocysteine synthesis
Parent terms: is a amino acid biosynthetic process; is a modified amino acid biosynthetic process; is a proteinogenic amino acid biosynthetic process
Aspect: biological process
Evidence codes: IBA biological aspect of ancestor; ISS sequence or structural similarity

Genes annotated directly (2):
- sephs1 (selenophosphate synthetase 1): involved in, ISS; IBA
- sephs3 (selenophosphate synthetase 3): involved in, IBA
